# Glypicans (GLYP)

Organism: Drosophila melanogaster
Source: FlyBase gene groups

Members (3):
- dally (division abnormally delayed)
- Sdc (Syndecan)
- dlp (dally-like)

Identifier: FBgg0000893
